TG(20:3n6/20:3n6/20:3n6)
Homo sapiens, Harmonizome dataset HMDB Metabolites of Enzymes

Link: http://www.hmdb.ca/metabolites/HMDB53869
Set type: metabolite
Association: protein-metabolite associations by manual literature curation
Measurement: association by literature curation

Genes (34):
- MTTP (microsomal triglyceride transfer protein)
- CETP (cholesteryl ester transfer protein)
- P4HB (prolyl 4-hydroxylase subunit beta)
- CPT2 (carnitine palmitoyltransferase 2)
- MOGAT3 (monoacylglycerol O-acyltransferase 3)
- PNPLA4 (patatin like domain 4, phospholipase and triacylglycerol lipase)
- APOA4 (apolipoprotein A4)
- APOE (apolipoprotein E)
- CEL (carboxyl ester lipase)
- PNLIPRP1 (pancreatic lipase related protein 1)
- LPL (lipoprotein lipase)
- CES1 (carboxylesterase 1)
- APOC3 (apolipoprotein C3)
- MOGAT1 (monoacylglycerol O-acyltransferase 1)
- PNLIPRP2 (pancreatic lipase related protein 2 (gene/pseudogene))
- CPT1B (carnitine palmitoyltransferase 1B)
- LIPC (lipase C, hepatic type)
- PNLIP (pancreatic lipase)
- DGAT1 (diacylglycerol O-acyltransferase 1)
- CPT1A (carnitine palmitoyltransferase 1A)
- CD36 (CD36 molecule (CD36 blood group))
- APOA5 (apolipoprotein A5)
- MGLL (monoglyceride lipase)
- SLC27A1 (solute carrier family 27 member 1)
- LIPA (lipase A, lysosomal acid type)
- APOA1 (apolipoprotein A1)
- LIPG (lipase G, endothelial type)
- DGAT2 (diacylglycerol O-acyltransferase 2)
- LIPE (lipase E, hormone sensitive type)
- PNPLA3 (patatin like domain 3, 1-acylglycerol-3-phosphate O-acyltransferase)
- LIPF (lipase F, gastric type)
- APOB (apolipoprotein B)
- PLB1 (phospholipase B1)
- MOGAT2 (monoacylglycerol O-acyltransferase 2)
